PBX2 (PBX homeobox 2)
Homo sapiens, ChEA3 tissue library, osteoblast

Content: genes co-expressed with the factor in samples of this tissue

Co-expressed genes (299):
BICRA, GGA3, FAM229A, FBRSL1, CEL, TMEM259, SNRNP70, TAF1C, SH2B1, RANBP10, NLGN2, CLASRP, CRTC1, BAZ2A, TJAP1, HDAC10, MTA1, SYNGAP1, KMT2B, USP21, SAFB2, PRICKLE4, CHKB-CPT1B, ATG4B, RNF44,
PNPLA2, HDAC7, MLLT6, ATXN7L2, TRIP10, AKAP17A, ACIN1, DLG4, SIX5, KAT2A, TMEM94, NISCH, IRF2BPL, TEPSIN, CDK10, ANO4, PGS1, ADHFE1, MROH6, RP4-583P15.15, KLHL17, CTC-260F20.3, AGER, AGRN, LPAR2,
TMEM198B, LDB1, GFOD3P, CAPN3, WASH7P, ZNF865, NEURL4, ZFTRAF1, ENGASE, TBKBP1, SALL1, FAM193B, AGAP3, KCNIP2, CPT1B, TEN1-CDK3, PCSK4, SOCS1, WDR6, CSNK1D, CBLN3, SLC26A6, TMEM25, CORO6, ACBD4,
CDK5RAP3, SCRIB, JAK3, HOXC13, SAP25, GRAMD1A, SEMA4G, SIRT3, STK36, ARHGEF25, ZNF444, ATG16L2, PCED1A, RBPMS, PISD, JMJD7-PLA2G4B, GPR153, KIFC2, AC234582.2, SLC22A17, STAT5B, SLC26A11, ECE1, IKBKB, ENTREP3,
GIGYF1, CHKB, SMPD3, RGL3, RP11-100G15.7, TNFAIP2, TOP3B, GGT7, TAPBP, CPSF1, SIN3B, SRRM2, MINK1, ZDHHC8, RAB3D, PRRT1, FOXF1, AC234582.1, ANAPC2, SGSM3, TMUB2, OR13C2, CYBC1, HLA-H, HOXD13,
ANKRD13D, MYPOP, NYNRIN, PLA2G6, ARAP3, KHNYN, ZNF703, TSPOAP1, PLA2G4B, MST1, NIPAL4, GALT, SMARCC2, CSPG4P5, S1PR3, CRTC2, STRA6, PIDD1, YJEFN3, GBA2, GPRC5B, SLC10A6, LRRC75B, HOXC12, CEBPB,
PRPF40B, TCIM, PLIN4, LPIN3, TYK2, D2HGDH, DMPK, CLK2, LRRC24, TAFAZZIN, ISL2, DMWD, ADAMTS7P1, ZNF775, F10, RPL36A-HNRNPH2, TBX4, ZNF316, EML3, MAP3K12, PAQR6, PRIMA1, MAB21L1, TWIST2, SGSH,
OLFM4, MTMR9LP, LGALS9, ZC3H7B, CD248, MEN1, CCDC102A, SH3BP2, ZFP36, LMTK3, SNX19P2, TNFSF13B, OBSL1, MASP1, CTF1, SETD1A, TRAF1, SLC25A28, CD79B, SCNN1D, AL078584.1, COL7A1, CLDN7, WASH6P, CSF1,
MST1P2, SECTM1, PRR12, PLEKHA6, GRK5, MAU2, TBX5, METTL25B, ADGRA2, SFRP1, SIM1, LYPD3, TLE1, SERINC2, CFAP126, PRR5, ADAM33, CHRM2, TSC2, ABHD17A, RAB11FIP3, ALDH1A1, ZNRF2P1, IER5, CLSTN3,
PLCD3, CTD-2021A8.2, PRDM8, AKAP8L, GPR137, PTK2B, CNNM1, ATN1, CLDN15, BTN3A1, STX16, INPPL1, RP11-78F17.3, SERPINH1P1, TNFSF12, ARRDC1, DUS1L, FBRS, GGA1, KMT5C, CD7, USP20, ZNF579, TBC1D3L, DAB1,
SHFL, ACVRL1, P2RY11, SHOX2, BATF2, ZFP36L1, SHROOM1, CLU, TRABD, CHST7, ZFP36L2, TUBGCP6, SOD3, VPS9D1, CLDN11, INTS11, PRELID3A, PRR14, ARID3A, REC8, REPIN1, ZNF519P3, FBLN5, CLIC6, CBARP,
ABTB1, MOV10, IRS2, HSD17B1P1, RING1, OSR2, NSUN5P2, PDZK1IP1, PAX3, CITED4, BCRP1, EPHB6, SLC12A9, SLC75A1, XPC, EDNRB, AC114755.3, CALCOCO1, RASL11A, COL27A1, EIF4BP2, RAB11B, PHF1, MAMDC2
